# T cell receptor signaling pathway

Organism: Sus scrofa
Source: Gene Ontology annotations
Aspect: biological process
Evidence codes: IBA biological aspect of ancestor; IEA electronic annotation; ISS sequence or structural similarity

The series of molecular signals initiated by the cross-linking of an antigen receptor on a T cell.

Genes annotated directly (2):
- CD3E (CD3 epsilon subunit of T-cell receptor complex): involved in, IEA; ISS
- CD247 (CD247 molecule): involved in, IBA; IEA; ISS

Genes annotated directly: involved in, IBA; IEA (8):
FYN, DENND1B, FYB2, TXK, THEMIS, MALT1, SKAP1, CD8A

Genes annotated directly: involved in, IEA (20):
LIME1 SPPL3 EIF2B5 TRAF6 PTPRC RC3H2 RNF31 WNK1 CD3D PDE4B EIF2B2 LCK RC3H1 FCHO1 GATA3 RBCK1 LCP2 PRKD2 NFKBIZ CD4

Genes annotated directly: involved in, IBA (21):
- ITK (IL2 inducible T cell kinase)
- CTLA4 (cytotoxic T-lymphocyte associated protein 4)
- BTNL9 (butyrophilin like 9)
- ICOSLG (inducible T cell costimulator ligand)
- BTNL2 (butyrophilin like 2)
- PTPN22 (protein tyrosine phosphatase non-receptor type 22)
- ERMAP (erythroblast membrane associated protein)
- BTK (Bruton tyrosine kinase)
- FYB1 (FYN binding protein 1)
- CD276 (CD276 molecule)
- BTN1A1 (butyrophilin subfamily 1 member A1)
- CD28 (CD28 molecule)
- TEC (tec protein tyrosine kinase)
- LOC100512174 (butyrophilin-like protein 1)
- LOC100513868 (butyrophilin-like protein 1)
- LAT (linker for activation of T cells)
- THEMIS2 (thymocyte selection associated family member 2)
- A0A5G2QDW5
- HHLA2 (HHLA2 member of B7 family)
- PRAM1 (PML-RARA regulated adaptor molecule 1)
- VTCN1 (V-set domain containing T cell activation inhibitor 1)

Identifier: GO:0050852
Synonyms: T lymphocyte receptor signaling pathway; T lymphocyte receptor signalling pathway; T-cell receptor signaling pathway; T-cell receptor signalling pathway; T-lymphocyte receptor signaling pathway; T-lymphocyte receptor signalling pathway
Parent terms: is a antigen receptor-mediated signaling pathway
